Set: skin carcinoma
Species: Homo sapiens
Database: Harmonizome dataset DISEASES Text-mining Gene-Disease Association Evidence Scores
Description: A skin cancer that is located_in tissues of the skin and develops from epithelial cells. (Human Disease Ontology, DOID_3451)
Set type: disease
Association: gene-disease associations from automated text-mining of biomedical literature
Measurement: association by text-mining

Genes (570):
PTCH1, SMO, KRT20, GLI1, TP53, SHH, GLI2, PTGER4, ENO2, MC1R, CLEC2A, SYP, PTCH2, KRT7, TLR7, KRT15, PHLDA1, SUFU, NKX2-1, KRT14, KRT17, CHGA, TMC8, CDKN2A, PCNA,
DAND5, FOXO4, IVL, KRT35, KRT8, TMC6, MCC, ERCC2, PIP, IHH, MLANA, CDH1, ZNF189, GSTM3, KRT10, PADI6, KRT5, GSTA4, CIMAP1A, PTGS2, GLI3, CD34, GSTA3, GSTA2, CYLD,
GSTT4, EGFR, GSTT1, GSTA1, ODF4, HRAS, NCAM1, GSTM1, ZNF254, KIF4B, ARHGEF10L, CLPTM1L, CCND1, IFI27, SPPL2B, CD68, FOXE1, MMP11, IFNA1, TRIM16, MTOR, RGS22, FOXL1, MMP9, WNT2B,
B3GAT1, UBAC2, FOXF1, VDR, S100A7, BIRC5, BCL2, DHH, MSH2, KRT1, PAX5, ODC1, FOXD4L3, FOXD4L1, CASP3, RHOU, TNC, ZNF396, NOTCH1, TERT, TSSK4, KRT31, BAX, AKT1, DNTT,
SLC45A2, TNF, KRT4, FASLG, MICOS13, OR10X1, EIF4A2, MMP1, KLF10, MMP13, IFNA2, CTNNB1, LORICRIN, WNT5A, CD4, KIT, EXOC2, MDM2, MECOM, RASA1, DIS3L, UBE2J1, UVSSA, JUN, MMP2,
FOXJ3, XRCC3, TARS1, CD44, SST, FOXD4, FOXN1, DSG2, FOXM1, FOXC2, VPS39, POU4F3, TNFRSF1B, MKI67, MRTFA, FOXB1, CD163, IKBKG, CALML3, FHIT, ERCC1, MMP3, BNC1, ERBB2, XPA,
GSTP1, FOXN2, TCHH, TLR8, BICRA, MMP10, MLH1, SNAI2, DMKN, SPATA19, CAPZA2, PRKD1, FOXN4, S100A2, RB1, ASCL1, SOX9, PDGFRA, CYP2D7, FLG, TYR, CD37, LALBA, XRCC1, RCC2,
CYP2D6, CHEK1, ANGPTL2, TEX101, CARS1, PAX2, GZMB, ZHX2, STAT3, CD53, TTC34, RBP1, FNDC1, SAP18, ARHGAP9, MUC6, SERPINB13, HLA-B, HHIP, SKI, PREX2, PDGFRL, DSCR8, DYNLT4, FOXK2,
ELAVL1, CNN2, TGFB1, KRT16, CXCR3, ST7L, ATOH1, KRT34, PLIN2, CELSR3, KITLG, BMI1, XPC, SLC30A1, RBP2, PAX7, DSG3, TP63, HIP1, MMP26, OCA2, NUCKS1, POMC, FOXR1, RPTN,
ICAM1, POU3F2, DESI2, MUC1, HPD, SMAD2, FGF2, HOXC13, MIXL1, JAG2, HPGD, FOXP4, PCSK6, S100A6, ANKRD6, AQP3, CADM2, SH3GLB1, MED25, FOXD2, RNF139, FOXA2, PASD1, ODF1, MMP21,
ANXA5, SAP30, CD99, NKD2, KRT38, KRAS, FOS, HLA-C, IFNK, PROKR1, MUC2, BNC2, AR, COL17A1, CDKN1A, JUP, RASSF10, HLA-A, IGF1R, EIF4EBP2, NPS, BCL2L1, PIK3CA, MYCL, TYRP1,
MRTFB, IFNA21, LINC03124, FAT2, MMP7, ITGA6, KIF4A, TGFBR2, FN1, VEGFA, GREM1, CD5, CELSR1, PRICKLE2, TNFSF10, ATF2, DST, CASP8, SCN10A, SMUG1, KIF27, MIA, IFNA17, ITGAX, HOXC4,
CAT, IRF1, FAT3, ATRN, PTEN, PTPRC, SFRP5, NOVA1, KLK3, EZR, SLC71A1, CCL27, CYP1A1, FOXP3, GPC3, CSTA, CLEC1B, HBA1, CD63, KIF7, KALRN, FAM120A, POLH, EWSR1, SLC24A5,
TBX1, CCND2, HLF, NRAS, MTNR1A, B2M, KIF20A, FOXO6, DAAM2, CRABP2, CSNK1E, HBA2, POLM, EIF4EBP1, SPRR3, CCNB1, LGALS3, DSG1, SPRR1B, MCM7, FST, C1QBP, TWIST1, CNN1, NES,
FOXN3, LYZ, CD151, PIN4, IGF2, FOXI1, GZMM, MYDGF, MIR203A, KRT18, MYEOV, IGFBP6, SERPINB4, LYVE1, FOXF2, FOXA3, PRICKLE1, MIR181C, NKD1, FAT4, PIAS4, CDC45, OGG1, KLF4, MAGED1,
IL6, ECEL1, GADD45A, IFIT2, SMARCA2, NEXN, OAF, ERCC8, KRT2, MUC5B, CXCR4, IFI44L, S100A9, FOXJ2, PARP1, THBS1, RASSF1, TRIM29, ST3GAL1, CST6, KYNU, SLC25A16, CTTN, ANXA11, MMP19,
ARAF, ANXA6, PDPN, LEF1, SDC1, ST6GAL1, SLC7A5, MSH6, FUT4, NME4, NME3, CD3D, REEP5, BAK1, DCD, BAD, TDO2, PGR, MB, CST4, PML, CIB1, GPANK1, SLC1A5, TIMP2,
ALK, HTN3, CALB2, GNLY, MITF, S100A4, FEN1, KCNAB2, PYGB, PYGL, PYGM, TPM3, SORD, MFGE8, OSM, ENG, MIR183, NGFR, RDX, FTH1, FTL, RPS6, TIMP1, CELSR2, DAAM1,
TRIM27, POLD1, WNT5B, VANGL2, DVL3, VANGL1, FZD6, TRIM32, KERA, DKK2, PSPH, MCM5, TFDP3, MCM4, NOTO, DVL2, MMP28, PEBP1, CALCA, SMS, RASSF2, MCM6, PROK1, TICAM2, CDH2,
PTPRG, KPNA2, WNT11, RORA, CTNNA3, MTNR1B, HAS3, KIF3A, TPD52, TAGLN, CTNNA1, FAT1, CRTC1, CARD17P, ROBO1, MST1, DVL1, YAP1, SLC2A1, NKX2-2, STAT2, MAML2, SKP2, TLR9, SFRP4,
PROKR2, RARRES2, SIRT6, SOX11, ANGPTL4, ADH1A, ITGA2, DKK3, MMP14, BANF1, HSPH1, IDH3G, ESR1, TGFBR1, MSN, CALR, GAPDH, WIF1, SFRP2, IDH3A, HES1, LAMB2, CCDC34, IGF2BP1, SMAD3,
MAP2, PI3, ABHD5, GP5, NME2, TGM3, ERP29, HMGA1, IDH3B, FOXQ1, FRZB, MCM2, ETS1, NTSR1, JAG1, MAML1, FOXH1, FOXP2, RER1, RAC3, PROK2, RAC1, RAB23, AREG, RALA,
FOXE3, LGR5, TNKS2, PTHLH, FZD2, HAL, OGFR, WIPF2, RAD18, GNB1L, DEK, DSP, PPP4C, ASMT, CSTB, ABCB5, CDR2, MGST1, ZFHX3, AMBN
